ACTRT2 (Homo sapiens): relations recorded in curated interaction databases

ACTRT2 interacts with ACSL4 (BioGRID) [PMID 33961781]; CCT2 (BioGRID) [PMID 33961781]; CCT3 (BioGRID) [PMID 33961781]; CCT6A (BioGRID) [PMID 33961781]; CCT6B (BioGRID) [PMID 33961781]; CCT7 (BioGRID) [PMID 33961781]; PDCL3 (BioGRID) [PMID 33961781]; SLC25A19 (BioGRID) [PMID 33961781]; TCP1 (BioGRID) [PMID 33961781].